Organism: Candida albicans SC5314
Source: Gene Ontology annotations
Aspect: biological process
Evidence codes: IMP mutant phenotype

Genes annotated directly (1):
- ECM17 (sulfite reductase (NADPH) subunit beta): acts upstream of or within, IMP PMID:23246394

Further genes annotated to more specific terms (17):
- CYS3 (cystathionine gamma-lyase)
- HOM6 (homoserine dehydrogenase)
- CYS4 (cystathionine beta-synthase)
- MET1 (uroporphyrinogen-III C-methyltransferase)
- MET15 (bifunctional cysteine synthase/O-acetylhomoserine aminocarboxypropyltransferase)
- CAALFM_C102970WA (uncharacterized protein)
- CBF1 (Cbf1p)
- CAALFM_C210460CA (methylenetetrahydrofolate reductase (NAD(P)H))
- MET2 (homoserine O-acetyltransferase)
- CAALFM_C704210CA (uncharacterized protein)
- HOM2 (aspartate-semialdehyde dehydrogenase)
- MET13 (methylenetetrahydrofolate reductase (NAD(P)H))
- CAALFM_C200390CA (cystathionine beta-lyase)
- CTR9
- CAALFM_C602960WA (putative cysteine synthase)
- CAALFM_C111610CA (uncharacterized protein)
- SNZ1 (pyridoxine biosynthesis protein)

GO term: sulfur amino acid biosynthetic process
The chemical reactions and pathways resulting in the formation of amino acids containing sulfur.
Identifier: GO:0000097
Synonyms: sulfur amino acid anabolism; sulfur amino acid biosynthesis; sulfur amino acid formation; sulfur amino acid synthesis; sulphur amino acid biosynthesis; sulphur amino acid biosynthetic process
Parent terms: is a sulfur amino acid metabolic process; is a sulfur compound biosynthetic process; is a carboxylic acid biosynthetic process
Child terms with annotated genes: L-cysteine biosynthetic process (7); ergothioneine biosynthetic process (1); L-methionine biosynthetic process (10); L-homocysteine biosynthetic process (1)
